Organism: Homo sapiens
Source: Harmonizome dataset Pathway Commons Protein-Protein Interactions
Set type: interacting protein
Association: protein-protein associations from low-throughput or high-throughput protein-protein interaction data
Measurement: association by data aggregation

Genes (246):
AARS1, AARSD1, ACADVL, ACBD5, ACP1, ACSL3, ACSL5, ACTB, ACTR2, ACTR3, ADAP1, ADD1, ADD3, ADORA2B, AGPS, AHCYL1, AHNAK, AIP, AKT1, ALDH1B1, ANP32A, AP1B1, AP2B1, AP3S1, APP,
ARCN1, ARF3, ARF4, ARF5, ARF6, ARHGAP1, ARHGAP8, ARL1, ARPC1A, ARPC1B, ARPC2, ATP1A1, B3GAT3, BTF3L4, BZW1, BZW2, CALR, CALU, CAPZA1, CAPZB, CD9, CDH1, CDK1, CFL1, CHMP2A,
CHMP4B, CLIC1, CLNS1A, CLTC, CNN2, CNOT9, COPA, COPB1, COPB2, CPT1A, CSE1L, CTNNB1, CTNND1, CUL3, CUL5, CYFIP1, CYTH1, CYTH2, CYTH3, DIAPH1, DNM2, DRAP1, DRG1, DSTN, DTYMK,
DUSP23, DYNC1H1, DYNC1I2, DYNC1LI2, ECPAS, EFL1, EHD1, EHD4, EPB41L2, EPCAM, ERAP1, ESYT1, ETHE1, FANCI, FAR2, FASN, FDFT1, FNTA, G3BP1, G6PD, GAPDH, GCN1, GNPAT, HADHA, HADHB,
HLA-A, HLA-B, HLA-H, HSD17B4, HSDL2, IKBKE, IPO11, IQGAP1, ITGA6, ITGB1, ITGB4, KIF5B, KPNB1, KRAS, LBR, LDHA, LGALS3, LGALS4, LLGL2, LRPPRC, LRRC59, MAL2, MAPK1, MARCKSL1, MAX,
MDM2, METTL1, MTR, MX1, MYH14, MYH9, MYO18A, MYO1E, NAA15, NACA, NIF3L1, NIPSNAP1, NIPSNAP2, NSDHL, NSF, NTPCR, NUDT4, OSGEP, P4HB, PANK4, PDIA6, PDS5A, PDZD8, PFDN2, PFKL,
PFKP, PGAM1, PHB1, PHGDH, PHLDB1, PIGS, PITPNB, PKM, PKN2, PLEK2, PLLP, PLS1, POTEE, PPP1CA, PPP2R5D, PPP2R5E, PSMD4, PTGES2, PTPN9, RAB11A, RAB6A, RABL6, RAC2, RALA, RALB,
RAN, RANBP1, RANGAP1, REPS1, RHEB, RPA2, RPN1, RPN2, RRAS, SAE1, SAR1A, SARNP, SCCPDH, SCP2, SEC22B, SEPTIN11, SEPTIN2, SEPTIN7, SEPTIN9, SFXN1, SGPL1, SH3GLB1, SLC25A1, SLC25A24, SLC25A3,
SLC25A5, SNAPIN, SNX5, SPTAN1, SPTBN1, SQOR, SRP54, SRP72, SRP9, SRPK1, SSRP1, STARD10, STXBP5, TAF1, TAGLN2, TBC1D4, TFRC, THG1L, TLN1, TMEM109, TMEM33, TMOD2, TMOD3, TP53RK, TPD52,
TPD52L1, TPD52L3, TPM3, TPRKB, TRIM28, TSPAN8, TTC39B, TXNRD1, UBC, UBE2N, UBQLN2, UCK2, VCP, VPS51, VSNL1, VTA1, XPO1, XPO7, YWHAQ, ZC3H15, ZNRD2

Gene list: TPD52L2
tumor protein D52-like 2. This gene encodes a member of the tumor protein D52-like family. These proteins are characterized by an N-terminal coiled-coil motif that is used to form homo- and heteromeric complexes with other tumor protein D52-like proteins. Expression of this gene may be a marker for breast cancer and acute lymphoblastic leukemia. Alternatively spliced transcript variants encoding multiple isoforms have been observed for this gene, and a pseudogene of this gene is located on the long arm of chromosome 12. [provided by RefSeq, Aug 2011] (NCBI Entrez Gene Database, 7165)
Link: http://www.ncbi.nlm.nih.gov/gene/7165
